GO term: regulation of DNA-templated transcription
Species: Gallus gallus
Database: Gene Ontology annotations
Description: Any process that modulates the frequency, rate or extent of cellular DNA-templated transcription.
Identifier: GO:0006355
Synonyms: regulation of cellular transcription, DNA-dependent; regulation of transcription, DNA-dependent; regulation of transcription, DNA-templated
Parent terms: is a regulation of gene expression; is a regulation of RNA biosynthetic process
Regulates: regulates DNA-templated transcription
Child terms with annotated genes: regulation of transcription by RNA polymerase I (27); regulation of transcription by RNA polymerase II (1441); regulation of transcription by RNA polymerase III (16); regulation of DNA-templated transcription elongation (45); negative regulation of DNA-templated transcription (689); positive regulation of DNA-templated transcription (966); carbon catabolite regulation of transcription (3); regulation of transcription by glucose (4); regulation of lncRNA transcription (2); regulation of miRNA transcription (45); regulation of mitochondrial transcription (6); regulation of DNA-templated transcription initiation (39)
Aspect: biological process
Further genes annotated only to more specific terms: 1055
Evidence codes: IBA biological aspect of ancestor; IDA direct assay; IEA electronic annotation; ISS sequence or structural similarity

Genes annotated directly (7):
- MAFB (MAF bZIP transcription factor B): involved in, IEA; ISS
- MIER1 (MIER1 transcriptional regulator): involved in, ISS; IEA
- NTN3 (netrin 1): acts upstream of or within, IDA PMID:15520228
- SPTY2D1 (SPT2 chromatin protein domain containing 1): involved in, ISS; IEA
- STAT3 (signal transducer and activator of transcription 3): involved in, IEA; ISS
- TERF2IP (TERF2 interacting protein): involved in, ISS
- USP13 (ubiquitin specific peptidase 13): involved in, ISS; IEA

Genes annotated directly: involved in, IEA (774):
A0A3Q3B2P0, A0A8V0WZZ8, A0A8V0X0J0, A0A8V0X0V1, A0A8V0X3Z2, A0A8V0X4Y2, A0A8V0X7S8, A0A8V0X885, A0A8V0X886, A0A8V0XAV1, A0A8V0XBV1, A0A8V0XBY9, A0A8V0XCL3, A0A8V0XDW0, A0A8V0XEC0, A0A8V0XED2, A0A8V0XET2, A0A8V0XFE8, A0A8V0XME4, A0A8V0XN14, A0A8V0XUV6, A0A8V0XW40, A0A8V0XX09, A0A8V0XXN4, A0A8V0XY91,
A0A8V0XYT3, A0A8V0YA73, A0A8V0YFC0, A0A8V0YFC9, A0A8V0YIC8, A0A8V0YKD7, A0A8V0YLR7, A0A8V0YMX5, A0A8V0YNK0, A0A8V0YT17, A0A8V0YYM3, A0A8V0Z636, A0A8V0Z7E0, A0A8V0ZIL0, A0A8V0ZJ27, A0A8V0ZKX6, A0A8V0ZM31, A0A8V0ZNW6, A0A8V0ZQH1, A0A8V0ZR51, A0A8V0ZS51, A0A8V0ZTE8, A0A8V0ZU65, A0A8V0ZUX2, A0A8V0ZVE5,
A0A8V0ZWT4, A0A8V0ZYL9, A0A8V1A2C3, A0A8V1A344, A0A8V1A352, A0A8V1A7R6, A0A8V1A872, A0A8V1ADL2, A0A8V1ADP3, ABCG4, ACVR1B, AES, AGO2, AHDC1, AHR1A, AHR1B, AHR2, AHRR, ALX1, ALX4, AR, ARID1A, ARID1B, ARID2, ARID3A,
ARID3C, ARID4A, ARID4B, ARID5A, ARID5B, ARNT, ARNT2, ARNTL, ARNTL2, ARX, ASXL1, ASXL2, ASXL3, ATF1, ATF2, ATF4, ATF6B, ATF7, ATOH7, ATXN1, ATXN1L, BACH1, BACH2, BARHL1, BARHL2,
BARX1, BARX2, BATF, BATF3, BHLHE40, BHLHE41, BMP2, BPTF, BRPF1, BSX, CAMTA1, CBFA2T2, CBFA2T3, CBFB, CCAR1, CCDC160, CDC5L, CDCA7, CDCA7L, CDX1, CDX2, CDX4, CDX4A, CEBPA, CEBPB,
CEBPD, CEBPG, CELSR2, CHOX-7, CIITA, CITED2, CITED4, CLOCK, CNOT2, CREB1, CREB3L1, CREB3L2, CREB3L3, CREB3L4, CREB5, CREBBP, CREBRF, CREM, CRX, CTC-575C13.4, CTCF, CTR9, CUX1, CUX2, DBX2,
DLX1, DLX2, DLX3, DLX4, DLX5, DLX6, DMBX1, DMRT1, DMRT2, DMRTA2, DMRTB1, DMTF1, DNAJC2, DR1, DRGX, DVL1, E1C7V7, E2F1, E2F2, E2F3, E2F4, E2F5, E2F6, E2F7, E2F8,
EBF1, EBF2, EBF3, EFEMP1, EHF, ELF1, ELF2, ELF3, ELF5, ELK3, ELK4, EMX1, EMX2, EN1, EN2, EOMES, EP300, EPAS1, ERC1, ERG, ERN2, ESR1, ESR2, ESRRB, ESRRG,
ETS1, ETS2, ETV1, ETV3, ETV3L, ETV4, ETV5, ETV6, ETV7, EVX1, EVX2, EWSR1, FEV, FLI1, FOS, FOSL2, FOXA1, FOXA2, FOXB1, FOXD1, FOXD3, FOXE1, FOXE3, FOXG1, FOXI1,
FOXI3, FOXJ1, FOXJ2, FOXK1, FOXK2, FOXL1, FOXL2, FOXN1, FOXN3, FOXO1, FOXO4, FOXO6, FOXP1, FOXP2, FOXP4, FOXQ1, FUBP1, FZD7, GABPA, GATA1, GATA2, GATA3, GATA4, GATA5, GATA6,
GATAD1, GATAD2A, GATAD2B, GBX1, GBX2, GCM1, GCM2, GLI1, GLI3, GNOT2, GSC, GSC2, GSX1, GTF2E1, GTF2E2, GTF2H3, GTF2I, GTF2IRD1, HBP1, HDAC10, HES1, HES4, HES5B, HES6, HESC,
HESX1, HEY1, HEY2, HEYL, HHEX, HIF1A, HINFP, HIRA, HIVEP3, HLF, HLX, HMX1, HMX2, HMX3, HNF4A, HNF4beta, HNF4G, HNRNPK, HNRNPKL, HOXA1, HOXA10, HOXA11, HOXA13, HOXA2, HOXA3,
HOXA4, HOXA5, HOXA6, HOXA7, HOXA9, HOXB1, HOXB13, HOXB2, HOXB3, HOXB4, HOXB5, HOXB6, HOXB7, HOXB8, HOXB9, HOXC10, HOXC11, HOXC12, HOXC13, HOXC8, HOXC9, HOXD1, HOXD10, HOXD11, HOXD12,
HOXD13, HOXD3, HOXD4, HOXD8, HOXD9, HP1BP3, HSF1, HSF2, HSF3, HSF4, HSF5, HSFX2, HSFX4, HSFX5, HSFX6, IKZF2, IKZF4, INO80, INSR, IRF1, IRF11, IRF2, IRF4, IRF5, IRF6,
IRF7, IRF8, IRX1, IRX2, IRX4, IRX6, ISL1, ISL2, ISX, ITGB3BP, JADE1, JARID2, JDP2, JUN, JUND, KAT2A, KAT2B, KAT6A, KAT6B, KAT7, KDM1A, KDM4A, KDM4B, KDM4C, KHSRP,
KMT2A, KMT2C, L3MBTL1, L3MBTL2, L3MBTL3, L3MBTL4, LBH, LBX1, LBX2, LEUTX, LHX1, LHX2, LHX3, LHX4, LHX5, LHX6, LHX8, LHX9, LIN52, LMX1A, LMX1B, LOC100857637, LOC100858505, LOC101750514, LOC107049095,
LOC107049147, LOC107050199, LOC107051255, LOC107051857, LOC107052489, LOC107055444, LOC107056377, LOC112530140, LOC112530287, LOC112531026, LOC121106919, LOC121107540, LOC121107769, LOC121108244, LOC121108664, LOC121108667, LOC121112239, LOC419888, LOC426615, LOC427656, LOC428250, LOC428778, LOC769000, LOC777082, LRRFIP1,
LRRFIP2, MAF, MAFA, MAFF, MAFG, MAFK, MAZ, MBIP, MBTD1, MED15, MED31, MEF2A, MEF2B, MEF2C, MEF2D, MEIS1, MEIS2, MEOX1, MEOX2, MGA, MIDEAS, MIER2, MIER3, MITF, MIXL1,
MKX, MLLT10, MLLT6, MN1, MNX1, MORF4L1, MRGBP, MSL3, MSX1, MSX2, MTA1, MTA2, MTA3, MTERF3, MYB, MYBBP1A, MYBL1, MYBL2, MYC, MYCL, MYCN, MYF5, MYF6, MYOD1, MYOG,
MYRF, MYRFL, MYSM1, MYT1, NANOG, NCOA1, NCOA2, NCOA3, NCOR1, NCOR2, NELFE, NEUROD1, NEUROD2, NEUROD4, NEUROD6, NFAT5, NFATC1, NFATC2, NFATC3, NFE2L1, NFE2L2, NFIA, NFIB, NFIC, NFILZ,
NFIX, NFKB1, NFKB2, NFKBIZ, NFYA, NFYB, NIF3L1, NKX1-2, NKX2-1, NKX2-2, NKX2-3, NKX2-4, NKX2-5, NKX2-6, NKX2-8, NKX3-1, NKX3-2, NKX6-2, NKX6-3, NLK, NOTCH1, NOTCH2, NOTO, NPAS2, NPAS3,
NR1D1, NR1D2, NR1H3, NR1H4, NR1I3, NR2C1, NR2C2, NR2E1, NR2E3, NR2F1, NR2F2, NR2F6, NR3C1, NR3C2, NR4A1, NR4A2, NR4A3, NR5A1, NR5A2, NR6A1, OGG1, OLIG2, OTP, OTX1, OTX2,
P30373, P79775, PASD1, PASK, PATZ1, PAX1, PAX2, PAX3, PAX5, PAX6, PAX7, PAX9, PBX1, PBX3, PBX4, PDE8A, PGR, PHOX2B, PITX1, PITX2, PITX3, PKNOX1, PKNOX2, POU1F1, POU2AF1,
POU2F1, POU3F1, POU3F2, POU3F3, POU3F4, POU4F1, POU4F1L, POU4F2, POU4F3, Pou5f3, POU6F2, PPARA, PPARD, PPARG, PPARGC1B, PPIE, PRKCQ, PROX1, PROX2, PRRX1, PRRX2, PTF1A, PWP1, RARA, RARB,
RAX, RAX2, RB1, RBBP7, RBM15, RBM15B, RBPJ, RBPJL, RCOR1, RCOR3, RECQL5, REL, RELA, RERE, RFX2, RFX3, RFX4, RFX5, RFX6, RFX8, RNF14, RNF20, RNF6, RORA, RORB,
RORBL, RORC, RUNX1, RUNX1T1, RUNX2, RUNX3, RX2, RXRA, RXRG, SAP130, SAP30BP, SBNO2, SCMH1, SCML2, SETD2, SETD7, SFMBT1, SFMBT2, SHOX, SHOX2, SIM1, SIM2, SIN3A, SIN3B, SIX1,
SIX5, SMAD1, SMAD10, SMAD2, SMAD3, SMAD4, SMAD5, SMAD6, SMAD7, SMAD7B, SMAD9, SMARCA2, SMARCA5, SMARCC1, SMARCC2, SNAPC4, SOX1, SOX14, SOX2, SOX21, SOX3, SP3, SPDEF, SPI1, SPIC,
SRF, ST18, STAT1, STAT2, STAT4, STAT5A, STAT6, SUB1, SUPT4H1, TADA3, TAF15, TAF1A, TAF1B, TAF1C, TAF1D, TAF4, TAF4B, TBP, TBR1, TBX1, TBX15, TBX18, TBX19, TBX2, TBX20,
TBX21, TBX22, TBX3, TBX4, TBX5, TBX6, TBXT, TCEB3, TCF3, TCIM, TEAD1, TEAD3, TEAD4, TEF, TERF1, TERF2, TFAP2A, TFAP2B, TFAP2C, TFAP2D, TFAP2E, TFDP1, TFDP2, TFEB, TFEC,
TGFBRAP1, TGIF1, TGIF2, THRA, THRB, TLE1, TLE3, TLE4, TLX1, TLX2, TLX3, TP53, TP63, TP73, TRERF1, TRIP4, TRPS1, TTF1, UBAP1, UNCX, VAX1, VDR, VENTX, VGLL1, VGLL2,
VGLL3, VGLL4, WT1, XBP1, YBX1, YEATS2, YEATS4, ZBED1, ZBTB14, ZFHX3, ZFHX4, ZFX, ZMYND8, ZNF302, ZNF326, ZNF423, ZNF541, ZNF624, ZNF628, ZNF703, ZNF711, ZNFB1, ZNFY1, ZZZ3

Genes annotated directly: involved in, IBA (62):
A0A8V0XAB0 A0A8V0YCN8 A0A8V0YE59 A0A8V0YVC0 A0A8V0ZSY5 ACTR5 ACTR8 AFF3 AFF4 APBB1 APBB2 ASH1L ATF7IP ATP1B4 BNC2 BRCA2 BRD2 BRD3 BRD4 DPF1 DPF2 DPF3 GPBP1 GPBP1L1 HCFC2
KMT2E NFXL1 NONO NSD1 PBXIP1 PLAG1 POGZ PRMT1 PRMT3 PRMT5 PRMT7 PRMT9 PSPC1 SAP30 SETBP1 SETD5 SFPQ SNAI2 SPIN1 SPIN1L TESMIN THAP8 TRRAP WHSC1 WWC1
WWC2 WWC3 YAF2 ZFAT ZFP64 ZNF280D ZNF335 ZNF341 ZNF462 ZNF536 ZNF827 ZUFSP

Genes annotated directly: involved in, IBA; IEA (13):
- UTP4 (UTP4, small subunit processome component)
- AEBP1 (AE binding protein 1)
- LOC107048990 (zinc finger protein 217-like)
- ZNF516 (zinc finger protein 516)
- TAF5L (TATA-box binding protein associated factor 5 like)
- RPS6KA5 (ribosomal protein S6 kinase A5)
- WHSC1L1 (Wolf-Hirschhorn syndrome candidate 1-like 1)
- ASCC2 (activating signal cointegrator 1 complex subunit 2)
- RBBP4 (RB binding protein 4, chromatin remodeling factor)
- ZBTB38 (zinc finger and BTB domain containing 38)
- ING4 (inhibitor of growth family member 4)
- KDM5A (lysine (K)-specific demethylase 5A)
- KDM5B (lysine demethylase 5B)

Genes annotated directly: involved in, IEA; IBA (38):
- NAB2 (NGFI-A binding protein 2)
- A0A8V0X5W2
- LOC112531075 (zinc finger protein 501-like)
- A0A8V0X5S1
- A0A8V0WZT7
- GON4L (gon-4 like)
- TCFL5 (transcription factor like 5)
- LOC121107783 (zinc finger protein 420-like)
- ZNFY4 (MHCY region zinc finger protein 4)
- ZNF212 (zinc finger protein 212)
- FOXN2 (forkhead box N2)
- NAB1 (NGFI-A binding protein 1)
- VSX2 (visual system homeobox 2)
- LOC121107767 (zinc finger protein 501-like)
- VSX1 (visual system homeobox 1)
- MYCBP (MYC binding protein)
- FOXN4 (forkhead box N4)
- LOC769660 (zinc finger protein 184-like)
- ZNFY2 (MHCY region zinc finger protein 2)
- A0A8V0X0F5
- HMGA2 (high mobility group AT-hook 2)
- A0A8V0X3L5
- HMGA1 (high mobility group AT-hook 1)
- RSF1 (remodeling and spacing factor 1)
- A0A8V0X5X3
- SBNO1 (strawberry notch homolog 1)
- A0A8V0X8N2
- ZNF7L (zinc finger protein 7 like)
- CREBL2 (cAMP responsive element binding protein like 2)
- NFIL3 (nuclear factor, interleukin 3 regulated)
- LOC121108662 (oocyte zinc finger protein XlCOF6.1-like)
- LOC121107768 (zinc finger protein 501-like)
- FOXM1 (forkhead box M1)
- A0A8V1AGV7
- A0A8V0X3C2
- ZNF767 (zinc finger family member 767)
- A0A8V1A7U3
- A0A8V0X7W3
